Phenotype: chemical compound accumulation: increased (phospholipid)
Species: Saccharomyces cerevisiae S288C
Database: Saccharomyces Genome Database phenotype annotations
Parent terms: is a chemical compound accumulation: increased

Genes whose perturbation gives this phenotype (7):
- CHO1 (CDP-diacylglycerol-serine O-phosphatidyltransferase): null, classical genetics, increase in the mitochondrial abundance of odd-chain fatty acid-containing phospholipids, odd-chain  PMID:40802260
- NEM1 (Nem1-Spo7 phosphatase catalytic subunit NEM1): null, classical genetics, stationary phase, marked increase, relative to wt, by stationary phase PMID:24196957; reduction of function, classical genetics, increased accumulation of the phospholipids relative to wt but decreased relative to the null allele PMID:42551826
- UPS1 (Ups1p): null, classical genetics, increase in the total phospholipid content of ER-enriched membranes of the null mutant PMID:33497623
- RRI1 (COP9 signalosome catalytic subunit RRI1): null, classical genetics, increased content of phospholipids PMID:32077151
- PAH1 (phosphatidate phosphatase PAH1): null, classical genetics, stationary phase, 220% increase, relative to wt, by stationary phase PMID:24196957; null, classical genetics, phospholipid levels increased from ~37% of total lipids in wt cells to 68% in the null mutant PMID:39009344
- TGL3 (bifunctional triglyceride lipase/lysophosphatidylethanolamine acyltransferase): overexpression, classical genetics, 37% increase in total phospholipids; 37% increase in phosphatidylethanolamine; 33% increase in phosp PMID:20016004
- ATG15 (triglyceride lipase ATG15): null, classical genetics PMID:26061644
